# WRKY71 (AT1G29860) (part 1 of 3)

Organism: Arabidopsis thaliana
Source: AGRIS AtRegNet

DAP-seq targets, PMID 27203113 (7191):
3BETAHSD/D1, 3BETAHSD/D2, 4CL3, 4CL5, 5PTASE13, A/N-InvB, A/N-InvC, AAC2, AACT1, AAE13, AAE18, AAE7, AAO3, AAP1, AAP4, AAP5, AAP6, AAP8, AAPT2, AAT, AAT1, ABA2, ABA4, ABC1, ABCA1,
ABCA6, ABCA7, ABCB1, ABCB11, ABCB12, ABCB15, ABCB17, ABCB24, ABCB4, ABCC1, ABCC11, ABCC12, ABCC2, ABCG1, ABCG12, ABCG16, ABCG22, ABCG24, ABCG25, ABCG28, ABCG29, ABCG3, ABCG34, ABCG37, ABCG41,
ABCG42, ABCG7, ABCI12, ABCI17, ABF2, ABF4, ABI1, ABI3, ABI4, ABIL1, ABR1, ACA1, ACA10, ACA11, ACA2, ACA3, ACA8, ACA9, ACBP3, ACBP5, ACD6, ACDO1, ACHT5, ACI1, ACL5,
ACLA-1, ACLA-2, ACLA-3, ACO2, ACR11, ACR3, ACR7, ACS, ACS1, ACS11, ACS2, ACS5, ACS6, ACS7, ACS8, ACS9, ACT8, ACX1, ACYB-2, ADC1, ADF11, ADF2, ADF5, ADF8, ADNT1,
ADR1, ADR1-L1, ADSS, ADT1, ADT4, AFB2, AFB5, AFO, AFP3, AG, AGB1, AGC1.5, AGC2-1, AGD1, AGD13, AGD2, AGD4, AGD8, AGD9, AGF1, AGL104, AGL15, AGL16, AGL20, AGL23,
AGL26, AGL44, AGL57, AGL6, AGL66, AGL71, AGL79, AGL91, AGL95, AGL97, AGO4, AGO6, AGO7, AGO9, AGP11, AGP15, AGP16, AGP18, AGP2, AGP20, AGP22, AGP4, AGP5, AGP6, AHBP-1B,
AHP1, AHP5, AIL6, AIR12, AIR3, AK-HSDH I, AK-HSDH II, AK3, AKINBETA1, AKN2, AL4, AlaAT1, ALAAT2, ALB1, ALD1, ALDH11A3, ALDH2C4, ALDH6B2, ALF5, ALG10, ALMT12, ALP, ALPHA DOX2, alpha-ADR, ALY1,
ALY2, AME3, AMP1, AMT1;1, AMT1;2, AMT2, AMY1, ANAC026, ANAC087, ANK1, ANL2, ANNAT4, ANT, ANX2, AOC3, AOP1, AOX1A, AP1, AP2, AP3, AP4.3A, APC10, APC7, APD1, APG12B,
APK, APK2A, APL, APM1, APR1, APRL4, APRL5, APRL6, APRR4, APRR6, APS3, APT4, APTX, APX6, AQI, ARA4, ARAB-1, ARABIDILLO-1, ARAC5, ARAD2, ARCK1, ARF1, ARF10, ARF11, ARF17,
ARF19, ARF2, ARF20, ARF21, ARFB1C, ARGAH1, ARGOS, ARI13, ARI16, ARI5, ARI9, ARIA, ARK2, ARL2, ARO3, ARO4, ARP2, ARR11, ARR3, ARR4, ARR6, ARSK1, ARV1, AS2, ASA1,
ASB1, ASE1, ASG1, ASG7, ASHH3, ASHR2, ASL1, ASML2, ASN3, ASPG1, ASY2, ASY3, At17.1, AT1G01100, AT1G01115, AT1G01180, AT1G01390, AT1G01453, AT1G01471, AT1G01490, AT1G01540, AT1G01660, AT1G01980, AT1G02030, AT1G02070,
AT1G02210, AT1G02260, AT1G02270, AT1G02360, AT1G02391, AT1G02410, AT1G02490, AT1G02550, AT1G02575, AT1G02610, AT1G02650, AT1G02810, AT1G02990, AT1G03030, AT1G03210, AT1G03290, AT1G03370, AT1G03457, AT1G03590, AT1G03610, AT1G03660, AT1G03740, AT1G03820, AT1G03982, AT1G04030,
AT1G04150, AT1G04171, AT1G04230, AT1G04330, AT1G04360, AT1G04425, AT1G04430, AT1G04501, AT1G04645, AT1G04684, AT1G04830, AT1G04900, AT1G04970, AT1G04990, AT1G05020, AT1G05085, AT1G05136, AT1G05140, AT1G05170, AT1G05291, AT1G05370, AT1G05450, AT1G05510, AT1G05575, AT1G05577,
AT1G05650, AT1G05670, AT1G05675, AT1G05700, AT1G05710, AT1G05790, AT1G05894, AT1G05950, AT1G06000, AT1G06070, AT1G06135, AT1G06137, AT1G06149, AT1G06170, AT1G06260, AT1G06330, AT1G06540, AT1G06550, AT1G06700, AT1G06790, AT1G06840, AT1G06923, AT1G06980, AT1G07160, AT1G07170,
AT1G07175, AT1G07190, AT1G07200, AT1G07280, AT1G07310, AT1G07380, AT1G07473, AT1G07485, AT1G07580, AT1G07650, AT1G07728, AT1G07940, AT1G08050, AT1G08165, AT1G08210, AT1G08270, AT1G08340, AT1G08350, AT1G08440, AT1G08750, AT1G09130, AT1G09170, AT1G09195, AT1G09250, AT1G09370,
AT1G09390, AT1G09400, AT1G09490, AT1G09510, AT1G09620, AT1G09625, AT1G09645, AT1G09740, AT1G09750, AT1G09880, AT1G09980, AT1G09995, AT1G10040, AT1G10050, AT1G10090, AT1G10120, AT1G10140, AT1G10180, AT1G10190, AT1G10340, AT1G10390, AT1G10400, AT1G10417, AT1G10455, AT1G10490,
AT1G10682, AT1G10705, AT1G10720, AT1G10745, AT1G10865, AT1G10900, AT1G10990, AT1G11050, AT1G11055, AT1G11060, AT1G11125, AT1G11160, AT1G11185, AT1G11210, AT1G11220, AT1G11230, AT1G11240, AT1G11300, AT1G11320, AT1G11360, AT1G11370, AT1G11410, AT1G11440, AT1G11490, AT1G11500,
AT1G11540, AT1G11572, AT1G11655, AT1G11670, AT1G11925, AT1G12010, AT1G12020, AT1G12030, AT1G12070, AT1G12080, AT1G12130, AT1G12180, AT1G12190, AT1G12244, AT1G12380, AT1G12411, AT1G12423, AT1G12460, AT1G12500, AT1G12590, AT1G12760, AT1G12800, AT1G12890, AT1G12930, AT1G12990,
AT1G13000, AT1G13230, AT1G13310, AT1G13380, AT1G13485, AT1G13550, AT1G13605, AT1G13609, AT1G13670, AT1G13680, AT1G13750, AT1G13760, AT1G13820, AT1G13940, AT1G14010, AT1G14170, AT1G14240, AT1G14340, AT1G14390, AT1G14455, AT1G14580, AT1G14600, AT1G14650, AT1G14688, AT1G14710,
AT1G14730, AT1G14780, AT1G14820, AT1G15090, AT1G15140, AT1G15190, AT1G15350, AT1G15400, AT1G15405, AT1G15450, AT1G15470, AT1G15530, AT1G15670, AT1G15757, AT1G15772, AT1G15790, AT1G15800, AT1G15810, AT1G15840, AT1G15860, AT1G15885, AT1G15890, AT1G16040, AT1G16170, AT1G16225,
AT1G16360, AT1G16510, AT1G16670, AT1G16750, AT1G16760, AT1G16800, AT1G16930, AT1G16950, AT1G17010, AT1G17090, AT1G17160, AT1G17200, AT1G17230, AT1G17400, AT1G17495, AT1G17500, AT1G17600, AT1G17640, AT1G17830, AT1G17860, AT1G17930, AT1G17940, AT1G17970, AT1G18170, AT1G18290,
AT1G18382, AT1G18390, AT1G18485, AT1G18490, AT1G18700, AT1G18720, AT1G18850, AT1G18910, AT1G19030, AT1G19210, AT1G19240, AT1G19260, AT1G19380, AT1G19390, AT1G19430, AT1G19470, AT1G19485, AT1G19810, AT1G19840, AT1G19860, AT1G19968, AT1G20030, AT1G20310, AT1G20490, AT1G20540,
AT1G20640, AT1G20816, AT1G20970, AT1G21000, AT1G21010, AT1G21060, AT1G21150, AT1G21200, AT1G21280, AT1G21286, AT1G21300, AT1G21326, AT1G21327, AT1G21330, AT1G21380, AT1G21440, AT1G21520, AT1G21550, AT1G21580, AT1G21651, AT1G21670, AT1G21730, AT1G21738, AT1G21920, AT1G21930,
AT1G21960, AT1G22040, AT1G22060, AT1G22120, AT1G22140, AT1G22190, AT1G22200, AT1G22230, AT1G22330, AT1G22403, AT1G22440, AT1G22550, AT1G22570, AT1G22580, AT1G22651, AT1G22767, AT1G22800, AT1G22810, AT1G22890, AT1G23000, AT1G23037, AT1G23100, AT1G23170, AT1G23201, AT1G23205,
AT1G23230, AT1G23330, AT1G23340, AT1G23350, AT1G23510, AT1G23710, AT1G23780, AT1G23830, AT1G23840, AT1G24010, AT1G24068, AT1G24240, AT1G24320, AT1G24420, AT1G24440, AT1G24530, AT1G24560, AT1G24600, AT1G24733, AT1G25390, AT1G25460, AT1G25530, AT1G25570, AT1G25886, AT1G26100,
AT1G26130, AT1G26200, AT1G26330, AT1G26380, AT1G26390, AT1G26410, AT1G26420, AT1G26470, AT1G26610, AT1G26620, AT1G26660, AT1G26680, AT1G26690, AT1G26720, AT1G26730, AT1G26773, AT1G26850, AT1G26860, AT1G26930, AT1G26940, AT1G27020, AT1G27100, AT1G27120, AT1G27170, AT1G27180,
AT1G27330, AT1G27470, AT1G27690, AT1G27695, AT1G27750, AT1G27890, AT1G27921, AT1G27930, AT1G27990, AT1G28007, AT1G28250, AT1G28307, AT1G28327, AT1G28390, AT1G28400, AT1G28465, AT1G28680, AT1G28740, AT1G28790, AT1G28830, AT1G28840, AT1G28850, AT1G28930, AT1G28940, AT1G28970,
AT1G28980, AT1G28990, AT1G29010, AT1G29060, AT1G29250, AT1G29290, AT1G29320, AT1G29360, AT1G29370, AT1G29465, AT1G29670, AT1G29730, AT1G29740, AT1G29850, AT1G30020, AT1G30060, AT1G30130, AT1G30190, AT1G30280, AT1G30310, AT1G30320, AT1G30340, AT1G30350, AT1G30390, AT1G30540,
AT1G30550, AT1G30640, AT1G30660, AT1G30690, AT1G30700, AT1G30720, AT1G30730, AT1G30755, AT1G30757, AT1G30780, AT1G30860, AT1G30910, AT1G30930, AT1G31050, AT1G31130, AT1G31163, AT1G31175, AT1G31220, AT1G31274, AT1G31355, AT1G31370, AT1G31390, AT1G31400, AT1G31490, AT1G31520,
AT1G31540, AT1G31550, AT1G31720, AT1G31983, AT1G32120, AT1G32160, AT1G32190, AT1G32250, AT1G32460, AT1G32670, AT1G32690, AT1G32730, AT1G32780, AT1G32928, AT1G32930, AT1G33090, AT1G33130, AT1G33170, AT1G33200, AT1G33230, AT1G33250, AT1G33320, AT1G33420, AT1G33430, AT1G33440,
AT1G33475, AT1G33480, AT1G33550, AT1G33600, AT1G33610, AT1G33612, AT1G33817, AT1G33840, AT1G33880, AT1G33900, AT1G33930, AT1G34044, AT1G34050, AT1G34095, AT1G34320, AT1G34330, AT1G34360, AT1G34392, AT1G34470, AT1G34545, AT1G34570, AT1G34690, AT1G34750, AT1G34770, AT1G35115,
AT1G35170, AT1G35200, AT1G35210, AT1G35300, AT1G35333, AT1G35340, AT1G35350, AT1G35430, AT1G35461, AT1G35537, AT1G35570, AT1G35600, AT1G35660, AT1G35700, AT1G35710, AT1G35745, AT1G35780, AT1G35830, AT1G36060, AT1G36070, AT1G36130, AT1G36150, AT1G36350, AT1G36445, AT1G36622,
AT1G36640, AT1G36650, AT1G36700, AT1G36940, AT1G36970, AT1G37036, AT1G37037, AT1G38065, AT1G42420, AT1G42430, AT1G42602, AT1G42980, AT1G43030, AT1G43140, AT1G43150, AT1G43280, AT1G43675, AT1G43680, AT1G43775, AT1G43781, AT1G43835, AT1G43895, AT1G43897, AT1G43940, AT1G43980,
AT1G44020, AT1G44160, AT1G44542, AT1G44707, AT1G44760, AT1G44790, AT1G44890, AT1G45010, AT1G45015, AT1G45180, AT1G45207, AT1G45211, AT1G45229, AT1G45231, AT1G45238, AT1G45242, AT1G45244, AT1G45248, AT1G45688, AT1G45760, AT1G45832, AT1G46192, AT1G46552, AT1G47370, AT1G47400,
AT1G47470, AT1G47480, AT1G47530, AT1G47570, AT1G47655, AT1G47810, AT1G47813, AT1G47860, AT1G47940, AT1G47950, AT1G48070, AT1G48120, AT1G48210, AT1G48220, AT1G48268, AT1G48280, AT1G48405, AT1G48490, AT1G48640, AT1G48980, AT1G49000, AT1G49030, AT1G49032, AT1G49050, AT1G49230,
AT1G49390, AT1G49475, AT1G49560, AT1G49570, AT1G49590, AT1G49790, AT1G49800, AT1G49870, AT1G49900, AT1G50130, AT1G50180, AT1G50340, AT1G50380, AT1G50450, AT1G50510, AT1G50660, AT1G50730, AT1G50732, AT1G50770, AT1G51035, AT1G51200, AT1G51230, AT1G51270, AT1G51300, AT1G51310,
AT1G51330, AT1G51340, AT1G51350, AT1G51610, AT1G51620, AT1G51645, AT1G51790, AT1G51805, AT1G51823, AT1G51850, AT1G51860, AT1G51870, AT1G51890, AT1G51900, AT1G51910, AT1G51920, AT1G51970, AT1G52050, AT1G52060, AT1G52070, AT1G52100, AT1G52110, AT1G52180, AT1G52191, AT1G52200,
AT1G52320, AT1G52380, AT1G52530, AT1G52540, AT1G52590, AT1G52670, AT1G52700, AT1G52710, AT1G52780, AT1G52810, AT1G52900, AT1G52930, AT1G52950, AT1G52960, AT1G53110, AT1G53120, AT1G53163, AT1G53330, AT1G53345, AT1G53350, AT1G53366, AT1G53370, AT1G53380, AT1G53430, AT1G53610,
AT1G53625, AT1G53633, AT1G53635, AT1G54010, AT1G54200, AT1G54240, AT1G54445, AT1G54450, AT1G54460, AT1G54610, AT1G54620, AT1G54700, AT1G54775, AT1G54820, AT1G54880, AT1G54890, AT1G54905, AT1G54955, AT1G55040, AT1G55045, AT1G55100, AT1G55221, AT1G55240, AT1G55265, AT1G55270,
AT1G55365, AT1G55410, AT1G55440, AT1G55450, AT1G55460, AT1G55535, AT1G55550, AT1G55590, AT1G55615, AT1G55690, AT1G55700, AT1G55750, AT1G55770, AT1G55830, AT1G55880, AT1G55928, AT1G55930, AT1G55980, AT1G56020, AT1G56050, AT1G56120, AT1G56140, AT1G56210, AT1G56310, AT1G56380,
AT1G56415, AT1G56460, AT1G56480, AT1G56500, AT1G56540, AT1G56700, AT1G57580, AT1G57650, AT1G57670, AT1G57690, AT1G57700, AT1G57790, AT1G57840, AT1G57906, AT1G58007, AT1G58037, AT1G58070, AT1G58130, AT1G58225, AT1G58235, AT1G58320, AT1G58390, AT1G58400, AT1G58410, AT1G58420,
AT1G58590, AT1G59550, AT1G59660, AT1G59710, AT1G59725, AT1G59740, AT1G59770, AT1G59835, AT1G59850, AT1G59910, AT1G59970, AT1G60110, AT1G60180, AT1G60380, AT1G60420, AT1G60630, AT1G60640, AT1G60783, AT1G60835, AT1G60900, AT1G60970, AT1G61090, AT1G61105, AT1G61260, AT1G61270,
AT1G61350, AT1G61360, AT1G61370, AT1G61390, AT1G61400, AT1G61420, AT1G61460, AT1G61470, AT1G61475, AT1G61480, AT1G61500, AT1G61600, AT1G61610, AT1G61620, AT1G61660, AT1G61710, AT1G61750, AT1G61770, AT1G61850, AT1G61890, AT1G61900, AT1G61910, AT1G62085, AT1G62110, AT1G62120,
AT1G62270, AT1G62290, AT1G62301, AT1G62305, AT1G62310, AT1G62320, AT1G62370, AT1G62410, AT1G62421, AT1G62490, AT1G62660, AT1G62770, AT1G62870, AT1G62890, AT1G63205, AT1G63220, AT1G63230, AT1G63470, AT1G63480, AT1G63530, AT1G63580, AT1G63600, AT1G63730, AT1G63740, AT1G63750,
AT1G63810, AT1G63820, AT1G63830, AT1G63860, AT1G64185, AT1G64330, AT1G64385, AT1G64405, AT1G64610, AT1G64625, AT1G64680, AT1G64830, AT1G64870, AT1G64910, AT1G65070, AT1G65080, AT1G65130, AT1G65150, AT1G65200, AT1G65483, AT1G65485, AT1G65486, AT1G65490, AT1G65500, AT1G65541,
AT1G65550, AT1G65690, AT1G65720, AT1G65845, AT1G65850, AT1G65900, AT1G65940, AT1G66070, AT1G66090, AT1G66180, AT1G66235, AT1G66245, AT1G66345, AT1G66440, AT1G66450, AT1G66480, AT1G66553, AT1G66650, AT1G66710, AT1G66780, AT1G66830, AT1G66860, AT1G66910, AT1G66920, AT1G67050,
AT1G67060, AT1G67120, AT1G67270, AT1G67310, AT1G67325, AT1G67328, AT1G67340, AT1G67410, AT1G67460, AT1G67480, AT1G67510, AT1G67620, AT1G67635, AT1G67700, AT1G67720, AT1G67820, AT1G67920, AT1G68110, AT1G68140, AT1G68330, AT1G68340, AT1G68360, AT1G68400, AT1G68440, AT1G68470,
AT1G68630, AT1G68650, AT1G68680, AT1G68735, AT1G68810, AT1G68875, AT1G68940, AT1G69030, AT1G69070, AT1G69150, AT1G69160, AT1G69170, AT1G69190, AT1G69250, AT1G69340, AT1G69420, AT1G69450, AT1G69470, AT1G69520, AT1G69526, AT1G69570, AT1G69580, AT1G69610, AT1G69660, AT1G69790,
AT1G69840, AT1G69890, AT1G69900, AT1G69980, AT1G70030, AT1G70050, AT1G70100, AT1G70130, AT1G70185, AT1G70200, AT1G70250, AT1G70400, AT1G70420, AT1G70430, AT1G70450, AT1G70505, AT1G70550, AT1G70581, AT1G70720, AT1G70740, AT1G70770, AT1G70810, AT1G70950, AT1G70970, AT1G70990,
AT1G71070, AT1G71350, AT1G71691, AT1G71730, AT1G71870, AT1G71910, AT1G71950, AT1G72010, AT1G72060, AT1G72120, AT1G72125, AT1G72131, AT1G72141, AT1G72190, AT1G72220, AT1G72460, AT1G72490, AT1G72530, AT1G72590, AT1G72690, AT1G72700, AT1G72855, AT1G72870, AT1G72880, AT1G72890,
AT1G72950, AT1G73020, AT1G73160, AT1G73170, AT1G73325, AT1G73350, AT1G73400, AT1G73530, AT1G73630, AT1G73655, AT1G73740, AT1G73760, AT1G73850, AT1G73860, AT1G73875, AT1G73885, AT1G73970, AT1G74010, AT1G74060, AT1G74120, AT1G74150, AT1G74300, AT1G74350, AT1G74360, AT1G74440,
AT1G74450, AT1G74610, AT1G74640, AT1G74680, AT1G74750, AT1G74780, AT1G74790, AT1G74800, AT1G74840, AT1G74870, AT1G74910, AT1G74990, AT1G75140, AT1G75163, AT1G75200, AT1G75590, AT1G75640, AT1G75710, AT1G75810, AT1G75870, AT1G75970, AT1G76070, AT1G76110, AT1G76120, AT1G76140,
AT1G76185, AT1G76350, AT1G76360, AT1G76370, AT1G76440, AT1G76520, AT1G76530, AT1G76580, AT1G76600, AT1G76610, AT1G76620, AT1G76640, AT1G76660, AT1G76770, AT1G76780, AT1G76800, AT1G76892, AT1G76970, AT1G76994, AT1G77095, AT1G77131, AT1G77145, AT1G77200, AT1G77220, AT1G77270,
AT1G77280, AT1G77290, AT1G77420, AT1G77500, AT1G77520, AT1G77525, AT1G77580, AT1G77640, AT1G77650, AT1G77655, AT1G77750, AT1G77770, AT1G77790, AT1G77820, AT1G77890, AT1G77960, AT1G78060, AT1G78070, AT1G78170, AT1G78190, AT1G78250, AT1G78260, AT1G78330, AT1G78400, AT1G78410,
AT1G78460, AT1G78530, AT1G78780, AT1G78830, AT1G78840, AT1G78850, AT1G78860, AT1G78865, AT1G78922, AT1G78995, AT1G79130, AT1G79170, AT1G79245, AT1G79570, AT1G79620, AT1G79740, AT1G79870, AT1G80030, AT1G80133, AT1G80400, AT1G80450, AT1G80570, AT1G80610, AT1G80831, AT1G80930,
AT2G01023, AT2G01050, AT2G01130, AT2G01250, AT2G01410, AT2G01480, AT2G01560, AT2G01600, AT2G01680, AT2G01790, AT2G01990, AT2G02060, AT2G02205, AT2G02210, AT2G02410, AT2G02440, AT2G02510, AT2G02550, AT2G02610, AT2G02630, AT2G02660, AT2G02690, AT2G02730, AT2G02770, AT2G02795,
AT2G03020, AT2G03100, AT2G03130, AT2G03240, AT2G03250, AT2G03470, AT2G03510, AT2G03580, AT2G03810, AT2G03821, AT2G03850, AT2G03900, AT2G03932, AT2G03950, AT2G03955, AT2G04033, AT2G04042, AT2G04046, AT2G04070, AT2G04100, AT2G04110, AT2G04260, AT2G04300, AT2G04378, AT2G04490,
AT2G04500, AT2G04510, AT2G04580, AT2G04690, AT2G04740, AT2G04860, AT2G04865, AT2G04925, AT2G05000, AT2G05133, AT2G05160, AT2G05190, AT2G05260, AT2G05330, AT2G05410, AT2G05530, AT2G05540, AT2G05760, AT2G05780, AT2G05786, AT2G05803, AT2G05845, AT2G05910, AT2G05970, AT2G06025,
AT2G06090, AT2G06280, AT2G06760, AT2G06770, AT2G06822, AT2G06902, AT2G06922, AT2G06985, AT2G07100, AT2G07110, AT2G07155, AT2G07180, AT2G07190, AT2G07400, AT2G07483, AT2G07550, AT2G07600, AT2G07703, AT2G07720, AT2G07740, AT2G08986, AT2G09860, AT2G09900, AT2G09992, AT2G09994,
AT2G10220, AT2G10253, AT2G10330, AT2G10557, AT2G10931, AT2G10950, AT2G10990, AT2G11135, AT2G11140, AT2G11150, AT2G11170, AT2G11190, AT2G11320, AT2G11330, AT2G11462, AT2G11600, AT2G11610, AT2G11640, AT2G11660, AT2G12400, AT2G12462, AT2G12640, AT2G12646, AT2G12770, AT2G13146,
AT2G13170, AT2G13190, AT2G13280, AT2G13295, AT2G13469, AT2G13590, AT2G13665, AT2G13760, AT2G13851, AT2G13910, AT2G13940, AT2G13975, AT2G14160, AT2G14290, AT2G14455, AT2G14570, AT2G14590, AT2G14635, AT2G14710, AT2G14760, AT2G14830, AT2G14835, AT2G14850, AT2G14870, AT2G14878,
AT2G14880, AT2G14900, AT2G15010, AT2G15060, AT2G15160, AT2G15170, AT2G15180, AT2G15292, AT2G15327, AT2G15340, AT2G15555, AT2G15650, AT2G15690, AT2G15750, AT2G15780, AT2G15815, AT2G15830, AT2G15840, AT2G16210, AT2G16220, AT2G16250, AT2G16380, AT2G16410, AT2G16530, AT2G16535,
AT2G16592, AT2G16595, AT2G16660, AT2G16760, AT2G16895, AT2G16930, AT2G16940, AT2G16990, AT2G17000, AT2G17036, AT2G17060, AT2G17064, AT2G17070, AT2G17150, AT2G17340, AT2G17500, AT2G17525, AT2G17600, AT2G17740, AT2G17760, AT2G18010, AT2G18115, AT2G18162, AT2G18420, AT2G18480,
AT2G18560, AT2G18570, AT2G18690, AT2G18770, AT2G18970, AT2G18980, AT2G19010, AT2G19130, AT2G19160, AT2G19210, AT2G19460, AT2G19740, AT2G19790, AT2G19796, AT2G19806, AT2G19880, AT2G20030, AT2G20050, AT2G20110, AT2G20142, AT2G20280, AT2G20298, AT2G20350, AT2G20400, AT2G20562,
AT2G20650, AT2G20724, AT2G20780, AT2G20790, AT2G20805, AT2G20835, AT2G21010, AT2G21020, AT2G21230, AT2G21380, AT2G21480, AT2G21500, AT2G21530, AT2G21840, AT2G21850, AT2G21895, AT2G21905, AT2G22030, AT2G22122, AT2G22160, AT2G22220, AT2G22320, AT2G22420, AT2G22510, AT2G22530,
AT2G22610, AT2G22620, AT2G22660, AT2G22802, AT2G22805, AT2G22820, AT2G22880, AT2G22942, AT2G23200, AT2G23210, AT2G23270, AT2G23300, AT2G23321, AT2G23330, AT2G23360, AT2G23450, AT2G23520, AT2G23530, AT2G23700, AT2G23710, AT2G23820, AT2G23870, AT2G23950, AT2G24130, AT2G24160,
AT2G24165, AT2G24170, AT2G24240, AT2G24255, AT2G24300, AT2G24370, AT2G24480, AT2G24580, AT2G24600, AT2G24615, AT2G24620, AT2G24693, AT2G24735, AT2G24750, AT2G24880, AT2G25210, AT2G25280, AT2G25355, AT2G25409, AT2G25410, AT2G25420, AT2G25430, AT2G25450, AT2G25460, AT2G25720,
AT2G25735, AT2G25760, AT2G25800, AT2G25950, AT2G25975, AT2G26050, AT2G26130, AT2G26190, AT2G26230, AT2G26240, AT2G26270, AT2G26380, AT2G26450, AT2G26690, AT2G26695, AT2G26810, AT2G26970, AT2G27080, AT2G27160, AT2G27310, AT2G27315, AT2G27320, AT2G27389, AT2G27420, AT2G27430,
AT2G27540, AT2G27590, AT2G27630, AT2G27660, AT2G27770, AT2G27870, AT2G27900, AT2G27980, AT2G28010, AT2G28060, AT2G28080, AT2G28270, AT2G28310, AT2G28390, AT2G28440, AT2G28540, AT2G28570, AT2G28590, AT2G28620, AT2G28690, AT2G28710, AT2G28755, AT2G28810, AT2G28920, AT2G28940,
AT2G28960, AT2G28970, AT2G28990, AT2G29010, AT2G29065, AT2G29220, AT2G29310, AT2G29600, AT2G29790, AT2G29810, AT2G29910, AT2G29920, AT2G29995, AT2G30000, AT2G30020, AT2G30032, AT2G30150, AT2G30190, AT2G30220, AT2G30310, AT2G30480, AT2G30600, AT2G30650, AT2G30766, AT2G30780,
AT2G30840, AT2G30850, AT2G30890, AT2G30940, AT2G30985, AT2G31018, AT2G31240, AT2G31290, AT2G31335, AT2G31345, AT2G31432, AT2G31540, AT2G31700, AT2G31730, AT2G31740, AT2G31800, AT2G31820, AT2G31860, AT2G31902, AT2G31990, AT2G32000, AT2G32030, AT2G32130, AT2G32170, AT2G32179,
AT2G32220, AT2G32235, AT2G32291, AT2G32295, AT2G32320, AT2G32340, AT2G32450, AT2G32470, AT2G32520, AT2G32580, AT2G32870, AT2G32905, AT2G33051, AT2G33140, AT2G33170, AT2G33205, AT2G33255, AT2G33350, AT2G33360, AT2G33390, AT2G33509, AT2G33585, AT2G33690, AT2G33710, AT2G33760,
AT2G33780, AT2G33793, AT2G33845, AT2G33847, AT2G33850, AT2G33855, AT2G33890, AT2G33900, AT2G33910, AT2G33930, AT2G33950, AT2G33970, AT2G34000, AT2G34060, AT2G34150, AT2G34190, AT2G34200, AT2G34210, AT2G34315, AT2G34330, AT2G34350, AT2G34400, AT2G34655, AT2G34670, AT2G34740,
AT2G34950, AT2G34990, AT2G35030, AT2G35050, AT2G35090, AT2G35120, AT2G35208, AT2G35250, AT2G35360, AT2G35410, AT2G35570, AT2G35658, AT2G35680, AT2G35742, AT2G35850, AT2G35859, AT2G35880, AT2G35910, AT2G36026, AT2G36040, AT2G36180, AT2G36210, AT2G36255, AT2G36325, AT2G36330,
AT2G36370, AT2G36402, AT2G36410, AT2G36440, AT2G36480, AT2G36550, AT2G36580, AT2G36630, AT2G36650, AT2G36680, AT2G36690, AT2G36695, AT2G36815, AT2G36860, AT2G37160, AT2G37195, AT2G37220, AT2G37290, AT2G37320, AT2G37420, AT2G37435, AT2G37440, AT2G37510, AT2G37540, AT2G37670,
AT2G37700, AT2G37730, AT2G37780, AT2G37820, AT2G37890, AT2G37910, AT2G37975, AT2G37980, AT2G38010, AT2G38100, AT2G38152, AT2G38255, AT2G38260, AT2G38465, AT2G38550, AT2G38660, AT2G38823, AT2G38870, AT2G38920, AT2G39040, AT2G39160, AT2G39210, AT2G39270, AT2G39410, AT2G39420,
AT2G39518, AT2G39530, AT2G39540, AT2G39580, AT2G39640, AT2G39710, AT2G39870, AT2G39910, AT2G39920, AT2G39950, AT2G39960, AT2G39980, AT2G40008, AT2G40020, AT2G40113, AT2G40205, AT2G40230, AT2G40250, AT2G40400, AT2G40520, AT2G40745, AT2G40820, AT2G40920, AT2G40925, AT2G40955,
AT2G40995, AT2G41060, AT2G41090, AT2G41160, AT2G41178, AT2G41225, AT2G41342, AT2G41380, AT2G41440, AT2G41470, AT2G41550, AT2G41640, AT2G41650, AT2G41760, AT2G41810, AT2G41830, AT2G41835, AT2G41970, AT2G42020, AT2G42060, AT2G42100, AT2G42110, AT2G42320, AT2G42360, AT2G42460,
AT2G42480, AT2G42660, AT2G43120, AT2G43141, AT2G43150, AT2G43210, AT2G43320, AT2G43371, AT2G43450, AT2G43590, AT2G43610, AT2G43620, AT2G43690, AT2G43700, AT2G43720, AT2G43890, AT2G44040, AT2G44060, AT2G44198, AT2G44200, AT2G44210, AT2G44220, AT2G44290, AT2G44340, AT2G44360,
AT2G44370, AT2G44380, AT2G44390, AT2G44430, AT2G44600, AT2G44770, AT2G44780, AT2G44798, AT2G44820, AT2G44920, AT2G44930, AT2G45040, AT2G45220, AT2G45460, AT2G45530, AT2G45630, AT2G45710, AT2G45750, AT2G45850, AT2G45920, AT2G46000, AT2G46150, AT2G46170, AT2G46380, AT2G46494,
AT2G46495, AT2G46535, AT2G46550, AT2G46620, AT2G46630, AT2G46662, AT2G46690, AT2G46735, AT2G46915, AT2G46940, AT2G47010, AT2G47120, AT2G47150, AT2G47200, AT2G47250, AT2G47370, AT2G47550, AT2G47630, AT2G47640, AT2G47680, AT2G47720, AT2G47740, AT2G47820, AT2G48030, AT3G01030,
AT3G01060, AT3G01175, AT3G01230, AT3G01323, AT3G01326, AT3G01331, AT3G01380, AT3G01472, AT3G01513, AT3G01620, AT3G01720, AT3G01820, AT3G01830, AT3G01870, AT3G01880, AT3G01960, AT3G02010, AT3G02100, AT3G02250, AT3G02320, AT3G02420, AT3G02430, AT3G02500, AT3G02590, AT3G02610,
AT3G02630, AT3G02840, AT3G02890, AT3G03000, AT3G03280, AT3G03290, AT3G03405, AT3G03500, AT3G03510, AT3G03590, AT3G03610, AT3G03670, AT3G03680, AT3G03700, AT3G03828, AT3G03845, AT3G03852, AT3G03855, AT3G03920, AT3G03930, AT3G04000, AT3G04140, AT3G04170, AT3G04200, AT3G04220,
AT3G04250, AT3G04270, AT3G04330, AT3G04360, AT3G04500, AT3G04545, AT3G04590, AT3G04700, AT3G04717, AT3G04721, AT3G04750, AT3G04854, AT3G04960, AT3G04980, AT3G05220, AT3G05320, AT3G05350, AT3G05390, AT3G05440, AT3G05545, AT3G05550, AT3G05570, AT3G05640, AT3G05725, AT3G05755,
AT3G05810, AT3G05860, AT3G05950, AT3G06125, AT3G06130, AT3G06142, AT3G06180, AT3G06210, AT3G06570, AT3G06665, AT3G06780, AT3G06880, AT3G06890, AT3G06995, AT3G07010, AT3G07030, AT3G07090, AT3G07180, AT3G07190, AT3G07195, AT3G07200, AT3G07230, AT3G07260, AT3G07273, AT3G07274,
AT3G07310, AT3G07320, AT3G07340, AT3G07440, AT3G07450, AT3G07500, AT3G07510, AT3G07540, AT3G07550, AT3G07620, AT3G07750, AT3G08762, AT3G08820, AT3G08910, AT3G08960, AT3G09000, AT3G09010, AT3G09030, AT3G09050, AT3G09060, AT3G09110, AT3G09320, AT3G09330, AT3G09385, AT3G09490
